Organism: Homo sapiens
Source: Enrichr library Rare Diseases AutoRIF Gene Lists
Set type: genes associated with a disease
Resource: https://amp.pharm.mssm.edu/geneshot/

Genes (313):
ZFP57, DCC, CAST, BIRC3, SCT, LPL, MED12, PLN, NPS, TRH, MOK, TIMP1, CHI3L1, CD34, IL4R, FGG, PNPT1, GAN, SCN9A, NOTCH2, BTK, LMX1B, BRAF, NUP214, CD81,
FGFR1, CDKN2B, HP, FOS, SOX2, TRPV5, POLL, CAPN1, DPP6, MKI67, C9orf72, AMH, REL, GDF9, IL10, MEN1, COL4A6, CDK6, NANOG, SCN11A, PRKN, APC, GALE, MCHR1, PIK3CA,
PDCD1, IGHV3-21, MYC, CCS, HPCA, CA3, HSD17B2, TPO, SMC1A, NSF, POLE, ESRP2, CNP, FLT3, BAD, TLE5, CDKN2A, MOS, TEF, RPS19, GRB10, RB1, LARS1, ADM, CA1,
KDR, TERT, COL2A1, MUC5AC, CAD, GATA2, PLCG2, TDP1, MICA, SLA, NLRC4, CBL, WT1, MAG, RYR3, MARCO, PTS, OPTN, ALK, IKBKG, FAM50B, ITCH, REN, SNRPN, APOA1,
FGB, LBP, NOTO, RHO, SRY, TBK1, UCN, TK1, CD274, CD46, GPBAR1, SGCG, TCOF1, KIZ, EPM2A, ZFY, BCL2, CIT, LCK, CD68, KCNQ1, ZAP70, POMC, RNF128, TF,
EP300, CD79A, NDN, LHB, MUM1, NLRP7, CRP, NLRP3, SMAD1, PLEKHA7, PTMS, SMAD5, BCR, FGA, IGHD6-13, NFATC1, AGA, CLTRN, PIP, CCL22, ARHGEF1, CHRNA9, EMD, CPEB1, LRP4,
SARS1, OSM, CDKN2AIP, GNLY, CD22, CASP1, CFHR3, SHBG, SF3B1, EFS, PAX5, AFG3L2, CCR4, CEL, CTNND1, SHOX, MAL, FRY, PGLS, TNF, CASR, UNG, CD19, MT-ATP6, CA2,
NAPB, H1-8, ERG, LEF1, IL18, MSH2, IGHJ5, AIM2, SLC12A3, BUB1B, KHDC3L, SHANK1, CD36, APCS, IGF2, CTHRC1, FHL1, CAPN2, LUM, TIPARP, KY, IGF2R, RAN, CHRNA7, CDKN2C,
SRL, MYB, LETM1, CCN2, CD2, COL4A5, CGA, PMS2, NOTCH1, SCN5A, MCC, CYP19A1, TANK, CD63, NAV1, EHMT1, TRIM61, PDGFRB, MYCN, NLRP2, CD40, PTCH1, ITGA4, IGHV4-39, CCND1,
CDA, EGR2, BCL6, BCL11A, CDH1, HSD17B4, SCN10A, ZP3, GRN, BMI1, CDKN1A, ZMYM2, PLAGL1, CAPS, PRKAR1A, TCF3, ZDBF2, CFH, ACE2, ANG, HOXA5, KCNH2, DCT, CHAT, SDHC,
CREBBP, TG, TST, TP53, BAX, GRP, CSK, KRAS, PRC1, PSD, NODAL, FUS, RYR1, FSHR, FBN1, CHRNA10, MECP2, CD52, CD14, BMP15, CCR5, RASA1, SLK, CD38, CBLB,
PGF, BCL3, MLH1, MFAP4, IGF1, ATM, SACS, ACE, RAI1, ALDH7A1, HEYL, COIL, APOB, ADO, SMS, FNDC5, MAF, ABCB4, FGF21, CDKN1B, CD5, CFHR1, HLA-B, IKBKB, CD4,
NRAS, FUBP1, RUNX1, VASP, GAL, RYR2, DLG4, NF1, FMR1, KLF4, SOX9, PLEKHA5, PTPN11

Gene set: Richter syndrome
